Organism: Macaca mulatta
Source: Gene Ontology annotations
Aspect: molecular function
Evidence codes: IBA biological aspect of ancestor; IEA electronic annotation

Genes annotated directly (2):
- PSME1: enables, IBA | contributes to, IEA
- PSME3: enables, IEA; IBA

Genes annotated directly: enables, IEA (13):
- MALT1 (MALT1 paracaspase)
- FURIN (furin, paired basic amino acid cleaving enzyme)
- NLRC4 (NLR family CARD domain containing 4)
- SFRP2 (secreted frizzled related protein 2)
- LGMN (legumain)
- PSENEN (presenilin enhancer, gamma-secretase subunit)
- APH1A (aph-1 homolog A, gamma-secretase subunit)
- ROCK2 (Rho associated coiled-coil containing protein kinase 2)
- NRDC (nardilysin convertase)
- NCSTN (nicastrin)
- PSMD14 (proteasome 26S subunit, non-ATPase 14)
- APH1B (aph-1 homolog B, gamma-secretase subunit)
- VSIR (V-set immunoregulatory receptor)

Further genes annotated to more specific terms (8):
AIM2 BAD CFLAR LOC718576 LOC718594 MEN1 NLRP1 PYCARD

GO term: endopeptidase activator activity
Binds to and increases the activity of an endopeptidase.
Identifier: GO:0061133
Parent terms: is a peptidase activator activity; is a endopeptidase regulator activity
Child terms with annotated genes: cysteine-type endopeptidase activator activity (8)
